Organism: Mus musculus
Source: Enrichr library Allen Brain Atlas
Set type: genes expressed above or below the brain average in a brain structure
Resource: http://www.brain-map.org/

Up-regulated or higher (301):
Abca9, Abhd12b, Acsl3, Actl9, Adamts15, Adamts19, Adarb1, Adarb2, Adgra1, Adgrf5, Adra2b, Afap1, Agfg1, AIM1, Amn, Amotl1, Ankrd34c, Arsj, Atp11c, Avpi1, Awat2, Axin2, Bok, C1ORF189, C1ORF95,
C2ORF40, C2ORF88, C8ORF76, C9ORF142, Cachd1, Cacna1c, Cacnb2, Cacng5, Camk1d, Cbln4, Ccdc134, Ccdc136, Cdhr4, Ces5a, Cftr, Chrna3, Chrna4, Chrnb2, Chrnb3, Chst8, Clmn, Clu, Clvs2, Cnksr3, Cntn4,
Cpne7, Creg1, Crlf1, Csrp1, Ctrc, Cxcl5, Cyp7b1, Dcakd, Ddah1, Cit, Dipk1c, Dnaaf19, Dpy19l2, Drd3, Dsg4, Dsp, Elmo1, Eml3, En1, Enkur, Entpd1, Entrep1, Epha1, Epha7, Epo,
Ero1b, Extl3, F2r, Fabp1, Fah, Fam110b, Fam161a, Fam20c, Far2, Fem1c, Fgf16, Fhdc1, Fign, Flnb, Frmpd2, Fryl, Gabra4, Gabrd, Galnt17, Gast, Gbe1, Gbx2, Rgs16, Gdf11, Gdpd5,
Gjc1, Glipr2, Glrx2, Gpr12, Gpr151, Gpr153, Gpr4, Gpx1, Grid2ip, Grm1, Gss, Gtf2ird1, Gucy2c, Hrh3, Hydin, Iah1, Ifnb1, Ift57, Il9r, Inpp4b, Inpp5a, Insl6, Iqck, Irag1, Itgae,
Iyd, Kcna4, Kcnc2, Kcnip4, Kcnj12, Kcnj13, KIAA1804, Kitl, Klk10, Krt16, Krt18, L1cam, Lama5, Lamc3, Lamp2, Nrl, Lcn8, Lct, Lef1, Lefty2, LHFP, Lrrc3b, Lrrtm1, Lrtm2, Lss,
Lypd6, Maob, Gckr, Marco, Mical2, Mrps28, Msx1, Myo1b, Nek1, Nell1, Nid2, Nkd1, Npr1, Nrip3, Nt5dc3, Ntng1, Nup37, Nxt2, Odad2, Ogfrl1, Ogg1, Olr1, Opn3, Oprm1, Or14j1,
Or51b6, Or52b4, Or6a2, Osbpl5, Oxnad1, Pakap, Palld, Pappa2, Pcdhb3, Pdcd1, Pde7b, Pdp1, Phactr2, Phactr4, Pheta2, Pitx2, Pkp2, Plcb4, Plekha7, Plekhg1, Pmch, Poc1b, Pou4f3, Ppard, Ppie,
Ppp2r5d, Ppp4r4, Prc1, Prkcd, Prkch, Prkg2, Prox1, Pstpip1, Ptger3, Ptpn3, Ptpn4, Ptpn7, Ptprj, Rab37, Rab3c, Ramp3, Ranbp6, Rasl10a, Rasl11a, Raver2, Retreg1, Rgs8, Rhou, Rims3, Rora,
Rorb, Rrad, Rreb1, Rwdd3, Samd5, Sash1, Scube2, Secisbp2l, Sema6a, Septin10, Sh3d19, Shc1, Shisa6, Shisal1, Slc11a1, Slc25a37, Slc29a1, SLC35E2B, Slc36a2, Slc6a3, SLCO1B3, Slitrk6, Snx29, Snx31, Socs6,
Spock3, Sptlc2, Srgap1, St3gal4, Surf6, Syt9, Tab2, Tafa4, Tanc1, Tbc1d22a, Tbc1d25, Tcf7l2, Tdo2, Tdp1, Tecta, Tekt5, Th, Themis, Tiam1, Timp3, Tiprl, Tlcd4, Tln2, Tlr9, TMEM110-MUSTN1,
Tmem41a, Tmprss3, Tnc, Tnnt1, TP63, Tpd52l1, Trit1, Trpm6, Trpv4, Tspan14, Tspan33, Ttc19, Unc5c, Vangl1, Vash2, Vav3, Vwa3a, Wfdc5, Xylt2, Ybey, Zdhhc22, Zfhx3, Zfp423, Zfp804a, Zic1,
Zmat4

Down-regulated or lower (300):
Abhd11, Abtb2, Acp6, Actn4, Adam19, Adamts9, Adamtsl5, Adgrl2, Adra1a, Afdn, Agtr1a, Prg3, AKR1C3, Alg14, AMELY, Ankrd35, Apaf1, Apln, Apoc2, Aqp2, Arhgap26, Arhgap33, Arhgap5, Armc8, Arpc2,
Asb5, Tat, Atp2b4, Aurkc, Bcr, Bean1, Bmp3, Boc, C10ORF71, C17ORF96, C19ORF44, C19ORF60, C3ORF14, Capza3, Cblc, Ccdc15, Ccdc83, Cckbr, Cd3e, Cd80, Cdc42bpb, Cdkn1a, Cdkn2b, Cdx2, Cep68,
Cfap68, Chek1, Chrm4, Chst4, Chsy3, Cic, Cldn9, Clec11a, Clec12a, Cmtm4, Cnot4, Cnr1, Coil, Col23a1, Col6a1, Crh, Ctf1, Cxcl16, CYP4F8, Cyp7a1, Dach1, Dact2, Dbx2, Dennd3, Dhh,
Dlx1, Dlx2, Dnajb12, Dnd1, Dpep3, Dpp3, Dscam, Eif4ebp3, Elf3, Eloc, Emx1, Erap1, Etv3, Etv6, F7, Fbln2, Fcho2, Fgf6, Fgfrl1, Fosl1, Fosl2, Foxb1, Fscn2, Fuca2, Fundc1,
Fut4, Gab2, Gadd45b, Gcnt2, Gfus, Gjd2, Gmip, Gmpr, Golga7b, Gpr176, Gpr45, Gpr85, Gpx5, Greb1l, Grpr, Hand1, Hax1, Hcn1, Hoxb13, Hoxb8, Hoxc13, Hpcal1, Hpgds, Hrh1, Hspa14,
Htr2a, Htra1, Ido1, Ift74, Igf1, Ihh, Il11ra1, Il20ra, Il2rb, Insm2, Insyn2a, Ints7, Irgc, Itga10, Junb, Jund, Katnal2, Kcna3, Kcnk13, Kcnt1, Kcnv2, Kdm5c, KIAA0895, KIAA1462, Layn,
Lgals1, LGALS9B, Lgr5, Lims1, Ly9, Lyzl6, Mapre1, Mc4r, Mcoln3, Mcrs1, Mctp1, Hgf, Mindy4, Mlc1, Mlxipl, Mgat2, Mrps6, MS4A6A, Msrb2, Myb, Myl4, Myorg, Nagk, Ndfip2, Ndst3,
Nherf4, Nmur2, Npffr2, Nr2f6, Nuak1, Nudt16, Nynrin, Onecut2, Oprd1, Paics, Pak6, Parm1, Pcdhga1, Pctp, Pde3b, Pdgfb, Penk, Per2, Pex11b, Pfkfb3, Pfkfb4, Pgr, Pid1, Pik3r5, Pitpnm3,
Pkig, Plscr4, Ccn3, Pnlip, Polh, Pomc, Prelid3a, Prkci, Prkx, Prmt9, Prph2, Prss22, Psmf1, Ptch1, Ptger4, Ptk7, Pxn, Radil, Rapgef4, Rasgef1c, Rcan1, Rhbdf1, Rhbdf2, Rnf19b, Rnps1,
Rpap1, Rtl5, S100a10, S100a9, Satb2, Saxo1, Scamp3, Scg3, Sema3a, Sla, Sfrp1, Sfrp4, Sh2d1b1, Sh3bp5l, Sh3pxd2a, Shh, Sinhcaf, Slc19a2, Slc25a14, Slc26a8, Slc35b2, Slc35f5, Slc5a1, Slc7a1, Slc9a5,
Smg5, Snai2, Soat2, Sox5, Spc24, Spmap2, Srbd1, Srgap3, Ssbp2, Ssbp3, Ssh2, Stk40, Stn1, Stx19, Suox, Syt12, Sytl5, Tarbp2, Tbl1x, Tbx3, Terf1, Tex22, Tgif2lx1, Thap1, Thap2,
Tlx2, Tmem218, Tmem240, Tmem44, Tmem97, Tnpo1, Tomm70a, Tpbg, Traf7, Tyms, UGT2B10, Ulk3, Uso1, Utrn, Vdr, Washc1, Wdr46, Zbtb24, Zc3h14, Zdhhc13, Zfp24, Zfp516, Zfp82, ZNF274, Znrf2

Gene set: diencephalon
